GOBP_REGULATION_OF_MITOCHONDRIAL_ATP_SYNTHESIS_COUPLED_ELECTRON_TRANSPORT
Homo sapiens, MSigDB 2026.2.Hs, GO biological process

regulation of mitochondrial ATP synthesis coupled electron transport

Exact source: GO:1905446

Members (7):
CDK1, GHITM, CHCHD2, MIR210, COXFA4L2, CCNB1, SNCA
